AT4G26030 binding targets
Arabidopsis thaliana, Plant Cistrome DAP-seq (O'Malley et al. 2016)

Family: C2H2
Product: C2H2-like zinc finger protein
GEO sample: GSM1925226
Assay: DAP-seq on native, methylated leaf genomic DNA
Peaks: 11315
Target rule: peak summit from 1,000 bp upstream to 200 bp downstream of the gene start

Genes with a peak near their start (3134):
3BETAHSD/D1, 4CL1, 4CL2, 4CL3, 4CL8, AAE16, AAE18, AAP8, AARE, ABA4, ABCA8, ABCB1, ABCB2, ABCB20, ABCB26, ABCB7, ABCF1, ABCG1, ABCG10, ABCG16, ABCG18, ABCG2, ABCG23, ABCG26, ABCG28,
ABCG32, ABCG33, ABCG34, ABCG6, ABCI11, ABCI12, ABCI13, ABCI19, ABCI20, ABF3, ABIL2, ACBP2, ACBP6, ACLA-1, ACLA-2, ACLA-3, ACLB-1, ACLB-2, ACR6, ACR8, ACS5, ACS9, ACT11, ACYB-2, ADH1,
ADK1, ADR1, ADS1, ADSS, ADT1, ADT4, ADT5, ADT6, AER, AGD6, AGL49, AGL61, AGL91, AGO7, AGO9, AGP10, AGP11, AGP14, AGP18, AGP19, AGP21, AGP9, AHA10, AHP3, AHP5,
AIP2, AIP3, AIR1, AK-HSDH I, AK-LYS1, AKR2, AKR2B, AL2, ALDH10A8, ALDH10A9, ALDH2B7, ALDH3F1, ALDH3H1, ALDH3I1, ALDH6B2, ALF5, ALKBH2, ALL1, AMI1, AMT1;1, AN, ANX2, AO1, AO4, AOP3,
AOX1C, AP19, APE1, APG1, APG2, APG5, APK, APL1, APPR6, APR1, APS2, APT1, APX1, APX5, APY1, AQI, AR192, ARA-2, ARA7, ARAC5, ARF1, ARF11, ARFA1F, ARLA1B, arpc2b,
ARR3, ARR7, ARV2, AS2, ASA1, ASB1, ASD1, ASF1B, ASIL2, ASP4, ASP5, AT1G01115, AT1G01210, AT1G01350, AT1G01450, AT1G01570, AT1G01710, AT1G01880, AT1G01890, AT1G02040, AT1G02110, AT1G02150, AT1G02420, AT1G02810, AT1G02952,
AT1G03440, AT1G03510, AT1G03515, AT1G03520, AT1G03710, AT1G03820, AT1G03920, AT1G04140, AT1G04171, AT1G04300, AT1G04320, AT1G04770, AT1G04778, AT1G04840, AT1G05136, AT1G05170, AT1G05270, AT1G05290, AT1G05330, AT1G05450, AT1G05562, AT1G05650, AT1G05980, AT1G06000, AT1G06002,
AT1G06010, AT1G06020, AT1G06070, AT1G06100, AT1G06170, AT1G06265, AT1G06270, AT1G06340, AT1G06540, AT1G06550, AT1G06560, AT1G06790, AT1G06923, AT1G06960, AT1G06990, AT1G07100, AT1G07220, AT1G07450, AT1G07460, AT1G07520, AT1G07702, AT1G07730, AT1G07760, AT1G07795, AT1G07840,
AT1G07885, AT1G08710, AT1G08790, AT1G09130, AT1G09176, AT1G09470, AT1G09480, AT1G09500, AT1G09665, AT1G09880, AT1G10000, AT1G10100, AT1G10110, AT1G10150, AT1G10350, AT1G10530, AT1G10640, AT1G10745, AT1G10800, AT1G10810, AT1G10900, AT1G11230, AT1G11330, AT1G11340, AT1G11360,
AT1G11380, AT1G11440, AT1G11520, AT1G11785, AT1G11850, AT1G12000, AT1G12050, AT1G12230, AT1G12411, AT1G12423, AT1G12451, AT1G12460, AT1G12500, AT1G12570, AT1G12650, AT1G13200, AT1G13540, AT1G13760, AT1G13910, AT1G14170, AT1G14190, AT1G14225, AT1G14230, AT1G14430, AT1G14450,
AT1G14455, AT1G14560, AT1G14640, AT1G15002, AT1G15010, AT1G15120, AT1G15250, AT1G15260, AT1G15270, AT1G15280, AT1G15290, AT1G15385, AT1G15490, AT1G15830, AT1G16180, AT1G16310, AT1G16350, AT1G16445, AT1G16800, AT1G17430, AT1G17490, AT1G17620, AT1G18170, AT1G18430, AT1G18720,
AT1G18735, AT1G18820, AT1G19000, AT1G19110, AT1G19130, AT1G19170, AT1G19190, AT1G19485, AT1G19660, AT1G19715, AT1G19930, AT1G19970, AT1G19980, AT1G20040, AT1G20100, AT1G20220, AT1G20270, AT1G20280, AT1G20290, AT1G20370, AT1G20490, AT1G20816, AT1G20950, AT1G20967, AT1G21400,
AT1G21420, AT1G21440, AT1G21470, AT1G21530, AT1G21540, AT1G21780, AT1G21864, AT1G21990, AT1G22060, AT1G22067, AT1G22180, AT1G22403, AT1G22410, AT1G22440, AT1G22470, AT1G22540, AT1G22980, AT1G23110, AT1G23120, AT1G23410, AT1G23450, AT1G23590, AT1G23640, AT1G23650, AT1G23710,
AT1G23850, AT1G23910, AT1G23970, AT1G24000, AT1G24010, AT1G24110, AT1G24140, AT1G24267, AT1G24270, AT1G24320, AT1G24330, AT1G24360, AT1G24388, AT1G24560, AT1G24580, AT1G24600, AT1G24735, AT1G25530, AT1G25570, AT1G26160, AT1G26200, AT1G26218, AT1G26500, AT1G26515, AT1G26590,
AT1G26620, AT1G26640, AT1G26815, AT1G26916, AT1G26920, AT1G26930, AT1G27260, AT1G27900, AT1G28000, AT1G28090, AT1G28281, AT1G28400, AT1G28600, AT1G28610, AT1G28680, AT1G28815, AT1G28820, AT1G28830, AT1G29025, AT1G29070, AT1G29270, AT1G29500, AT1G29540, AT1G29670, AT1G29700,
AT1G29710, AT1G29785, AT1G29790, AT1G29880, AT1G30320, AT1G30475, AT1G30515, AT1G30720, AT1G30730, AT1G30750, AT1G31370, AT1G31380, AT1G31390, AT1G31460, AT1G31490, AT1G32410, AT1G32928, AT1G33080, AT1G33230, AT1G33420, AT1G33700, AT1G33709, AT1G33710, AT1G34040, AT1G34160,
AT1G34220, AT1G34270, AT1G34280, AT1G34320, AT1G34350, AT1G34418, AT1G34480, AT1G34575, AT1G34640, AT1G35180, AT1G35181, AT1G35333, AT1G35365, AT1G35420, AT1G35516, AT1G35830, AT1G36675, AT1G36942, AT1G37020, AT1G42120, AT1G43171, AT1G44191, AT1G44608, AT1G44970, AT1G44990,
AT1G45010, AT1G45229, AT1G45231, AT1G45242, AT1G45244, AT1G47280, AT1G47480, AT1G47655, AT1G47940, AT1G47970, AT1G48060, AT1G48160, AT1G48280, AT1G48570, AT1G48830, AT1G48840, AT1G48860, AT1G48990, AT1G49260, AT1G49390, AT1G49490, AT1G49520, AT1G49650, AT1G49800, AT1G49990,
AT1G50140, AT1G50270, AT1G50590, AT1G50691, AT1G50870, AT1G50954, AT1G51380, AT1G51440, AT1G51650, AT1G51730, AT1G51745, AT1G52100, AT1G52315, AT1G52440, AT1G52540, AT1G52590, AT1G52630, AT1G52680, AT1G52820, AT1G52825, AT1G53200, AT1G53210, AT1G53265, AT1G53360, AT1G53780,
AT1G53801, AT1G54530, AT1G54540, AT1G54610, AT1G54670, AT1G54950, AT1G55040, AT1G55090, AT1G55210, AT1G55525, AT1G55535, AT1G55830, AT1G55928, AT1G56020, AT1G56040, AT1G56050, AT1G56140, AT1G56150, AT1G56230, AT1G56233, AT1G56310, AT1G56320, AT1G56400, AT1G56540, AT1G56700,
AT1G57613, AT1G57765, AT1G57850, AT1G58037, AT1G58070, AT1G58170, AT1G58230, AT1G58242, AT1G58390, AT1G58420, AT1G60400, AT1G60783, AT1G61670, AT1G61688, AT1G61690, AT1G61795, AT1G61840, AT1G61960, AT1G62010, AT1G62333, AT1G62978, AT1G63010, AT1G63070, AT1G63080, AT1G63100,
AT1G63140, AT1G63230, AT1G63240, AT1G63290, AT1G63550, AT1G63870, AT1G64150, AT1G64370, AT1G64460, AT1G64470, AT1G64490, AT1G64600, AT1G64625, AT1G64628, AT1G64680, AT1G64910, AT1G65090, AT1G65510, AT1G65560, AT1G65570, AT1G65870, AT1G66060, AT1G66110, AT1G66290, AT1G66310,
AT1G66480, AT1G66530, AT1G66810, AT1G66820, AT1G66930, AT1G67148, AT1G67180, AT1G67350, AT1G67470, AT1G67635, AT1G67700, AT1G68070, AT1G68080, AT1G68270, AT1G68600, AT1G68660, AT1G68680, AT1G68710, AT1G68850, AT1G68960, AT1G69030, AT1G69080, AT1G69150, AT1G69190, AT1G69360,
AT1G69990, AT1G70050, AT1G70130, AT1G70340, AT1G70780, AT1G70782, AT1G70860, AT1G70970, AT1G70990, AT1G71000, AT1G71015, AT1G71070, AT1G71691, AT1G71780, AT1G71970, AT1G72010, AT1G72070, AT1G72110, AT1G72120, AT1G72200, AT1G72230, AT1G72240, AT1G72410, AT1G72510, AT1G72580,
AT1G72590, AT1G72810, AT1G73066, AT1G73240, AT1G73325, AT1G73655, AT1G73885, AT1G74050, AT1G74055, AT1G74060, AT1G74120, AT1G74130, AT1G74240, AT1G74360, AT1G74370, AT1G74460, AT1G74570, AT1G74730, AT1G74790, AT1G75163, AT1G75166, AT1G75180, AT1G75190, AT1G75290, AT1G75370,
AT1G75460, AT1G75560, AT1G75570, AT1G75720, AT1G75800, AT1G75810, AT1G75891, AT1G76065, AT1G76070, AT1G76240, AT1G76370, AT1G76550, AT1G76940, AT1G77010, AT1G77122, AT1G77260, AT1G77270, AT1G77370, AT1G77500, AT1G77520, AT1G77620, AT1G77660, AT1G77682, AT1G77855, AT1G77932,
AT1G77992, AT1G78110, AT1G78400, AT1G78420, AT1G78480, AT1G78530, AT1G78550, AT1G78560, AT1G78750, AT1G78990, AT1G79640, AT1G80000, AT1G80360, AT1G80520, AT1G80530, AT1G80745, AT1G80865, AT2G01010, AT2G01023, AT2G01370, AT2G01510, AT2G01600, AT2G01780, AT2G01800, AT2G02498,
AT2G02610, AT2G03370, AT2G03380, AT2G04220, AT2G04400, AT2G04480, AT2G04910, AT2G05755, AT2G05812, AT2G05920, AT2G06090, AT2G06845, AT2G10260, AT2G11522, AT2G11773, AT2G13125, AT2G13422, AT2G13623, AT2G14255, AT2G14290, AT2G14520, AT2G14692, AT2G14860, AT2G14870, AT2G15260,
AT2G15300, AT2G15580, AT2G16005, AT2G16190, AT2G16270, AT2G16760, AT2G17043, AT2G17140, AT2G17300, AT2G17680, AT2G17710, AT2G17723, AT2G17760, AT2G17787, AT2G18162, AT2G18210, AT2G18600, AT2G18720, AT2G18721, AT2G18770, AT2G18850, AT2G18890, AT2G18917, AT2G19000, AT2G19290,
AT2G19350, AT2G19385, AT2G19680, AT2G19750, AT2G20060, AT2G20870, AT2G20921, AT2G21100, AT2G21120, AT2G21200, AT2G21300, AT2G21340, AT2G21430, AT2G21480, AT2G21570, AT2G21630, AT2G22050, AT2G22200, AT2G22201, AT2G22370, AT2G22420, AT2G22510, AT2G22530, AT2G22590, AT2G22750,
AT2G22805, AT2G22880, AT2G22890, AT2G22930, AT2G23270, AT2G23400, AT2G23450, AT2G23690, AT2G23910, AT2G24020, AT2G24030, AT2G24310, AT2G24330, AT2G24700, AT2G24834, AT2G24880, AT2G25100, AT2G25280, AT2G25355, AT2G25360, AT2G25590, AT2G25970, AT2G25980, AT2G25990, AT2G26750,
AT2G26800, AT2G27285, AT2G27385, AT2G27430, AT2G27700, AT2G27730, AT2G27740, AT2G27750, AT2G27940, AT2G28060, AT2G28105, AT2G28130, AT2G28240, AT2G28330, AT2G28410, AT2G28770, AT2G28940, AT2G28960, AT2G28970, AT2G29040, AT2G29070, AT2G29210, AT2G29340, AT2G29360, AT2G29600,
AT2G29628, AT2G29710, AT2G30150, AT2G30350, AT2G30680, AT2G30810, AT2G30820, AT2G30840, AT2G30850, AT2G30940, AT2G31040, AT2G31141, AT2G31210, AT2G31215, AT2G31590, AT2G31670, AT2G31730, AT2G32090, AT2G32190, AT2G32295, AT2G32430, AT2G33051, AT2G33255, AT2G33360, AT2G33650,
AT2G33705, AT2G33710, AT2G33850, AT2G33950, AT2G34170, AT2G34185, AT2G34186, AT2G34190, AT2G34200, AT2G34610, AT2G34620, AT2G34800, AT2G35170, AT2G35208, AT2G35290, AT2G35390, AT2G35410, AT2G35615, AT2G35765, AT2G35810, AT2G35900, AT2G36210, AT2G36290, AT2G36295, AT2G36300,
AT2G36340, AT2G36350, AT2G36500, AT2G36860, AT2G36881, AT2G37030, AT2G37035, AT2G37200, AT2G37478, AT2G37480, AT2G37500, AT2G37670, AT2G37680, AT2G37690, AT2G37900, AT2G38030, AT2G38152, AT2G38240, AT2G38304, AT2G38544, AT2G38550, AT2G38580, AT2G38600, AT2G38646, AT2G38780,
AT2G38800, AT2G38823, AT2G39020, AT2G39110, AT2G39440, AT2G40070, AT2G40113, AT2G40116, AT2G40250, AT2G40450, AT2G40925, AT2G41040, AT2G41160, AT2G41170, AT2G41475, AT2G41730, AT2G42060, AT2G42140, AT2G42150, AT2G42310, AT2G42360, AT2G42480, AT2G42485, AT2G42670, AT2G42760,
AT2G42780, AT2G42835, AT2G42860, AT2G42990, AT2G43110, AT2G43160, AT2G43180, AT2G43261, AT2G43340, AT2G43375, AT2G43386, AT2G43390, AT2G43420, AT2G43630, AT2G43700, AT2G43720, AT2G43740, AT2G43760, AT2G43770, AT2G43800, AT2G44130, AT2G44230, AT2G44380, AT2G44390, AT2G44430,
AT2G44510, AT2G44660, AT2G44730, AT2G44735, AT2G44820, AT2G45290, AT2G45300, AT2G45403, AT2G45620, AT2G45750, AT2G45860, AT2G45870, AT2G45910, AT2G45930, AT2G45940, AT2G46290, AT2G46320, AT2G46375, AT2G46520, AT2G46535, AT2G46550, AT2G46850, AT2G47310, AT2G47370, AT2G47380,
AT2G47440, AT2G47500, AT2G47530, AT2G47640, AT2G47895, AT2G48130, AT3G01310, AT3G01322, AT3G01325, AT3G01450, AT3G01580, AT3G01660, AT3G01705, AT3G01710, AT3G01810, AT3G01820, AT3G01830, AT3G01980, AT3G02315, AT3G02320, AT3G02360, AT3G02390, AT3G02420, AT3G02450, AT3G02460,
AT3G02610, AT3G02670, AT3G02790, AT3G02880, AT3G03030, AT3G03150, AT3G03160, AT3G03550, AT3G03560, AT3G03610, AT3G03700, AT3G03773, AT3G03940, AT3G04300, AT3G04360, AT3G04500, AT3G04540, AT3G04550, AT3G04590, AT3G04780, AT3G04930, AT3G04960, AT3G05050, AT3G05060, AT3G05230,
AT3G05320, AT3G05425, AT3G05560, AT3G05600, AT3G05602, AT3G05640, AT3G05685, AT3G05725, AT3G05920, AT3G05990, AT3G06105, AT3G06200, AT3G06240, AT3G06390, AT3G06750, AT3G06760, AT3G07010, AT3G07195, AT3G07200, AT3G07290, AT3G07460, AT3G07470, AT3G07480, AT3G07900, AT3G07910,
AT3G08020, AT3G08570, AT3G08630, AT3G08636, AT3G08640, AT3G08890, AT3G09010, AT3G09870, AT3G09980, AT3G10060, AT3G10116, AT3G10120, AT3G10260, AT3G10350, AT3G10590, AT3G10810, AT3G10840, AT3G10845, AT3G11000, AT3G11100, AT3G11150, AT3G11210, AT3G11285, AT3G11320, AT3G11325,
AT3G11490, AT3G11560, AT3G11600, AT3G11640, AT3G11780, AT3G11800, AT3G11810, AT3G12100, AT3G12170, AT3G12510, AT3G12540, AT3G12870, AT3G12880, AT3G12900, AT3G13226, AT3G13228, AT3G13240, AT3G13430, AT3G13590, AT3G13660, AT3G13760, AT3G13840, AT3G14100, AT3G14320, AT3G14380,
AT3G14395, AT3G14560, AT3G14600, AT3G14920, AT3G14960, AT3G15010, AT3G15180, AT3G15358, AT3G15536, AT3G15630, AT3G15770, AT3G15920, AT3G16210, AT3G16300, AT3G16650, AT3G16660, AT3G16710, AT3G16940, AT3G17130, AT3G17500, AT3G17570, AT3G17680, AT3G17920, AT3G18215, AT3G18500,
AT3G18580, AT3G18950, AT3G19085, AT3G19100, AT3G19120, AT3G19320, AT3G19360, AT3G19370, AT3G19630, AT3G19680, AT3G19850, AT3G19920, AT3G20260, AT3G20270, AT3G20390, AT3G20510, AT3G20760, AT3G20850, AT3G20898, AT3G21300, AT3G21310, AT3G21330, AT3G21410, AT3G21650, AT3G21790,
AT3G21945, AT3G22121, AT3G22142, AT3G22160, AT3G22450, AT3G22540, AT3G22600, AT3G22620, AT3G22845, AT3G23460, AT3G23570, AT3G23750, AT3G24030, AT3G24230, AT3G24518, AT3G24535, AT3G24600, AT3G24780, AT3G24840, AT3G24850, AT3G25030, AT3G25221, AT3G25795, AT3G25855, AT3G26040,
AT3G26235, AT3G26430, AT3G26616, AT3G26630, AT3G26700, AT3G26730, AT3G26750, AT3G26760, AT3G26770, AT3G26850, AT3G26860, AT3G26950, AT3G26960, AT3G27200, AT3G27425, AT3G27570, AT3G27600, AT3G27630, AT3G27640, AT3G27680, AT3G28216, AT3G28220, AT3G28440, AT3G28460, AT3G28620,
AT3G28720, AT3G29034, AT3G29095, AT3G29305, AT3G29310, AT3G29630, AT3G29680, AT3G30160, AT3G30222, AT3G32896, AT3G32905, AT3G33528, AT3G33530, AT3G41762, AT3G41768, AT3G42550, AT3G42728, AT3G42850, AT3G43270, AT3G43280, AT3G43290, AT3G43291, AT3G43420, AT3G43829, AT3G44100,
AT3G44230, AT3G44450, AT3G44610, AT3G44700, AT3G44765, AT3G44810, AT3G45040, AT3G45200, AT3G45490, AT3G45580, AT3G45620, AT3G45680, AT3G45700, AT3G45840, AT3G45880, AT3G46170, AT3G46570, AT3G46630, AT3G46650, AT3G46658, AT3G46680, AT3G46910, AT3G47342, AT3G47347, AT3G47800,
AT3G47836, AT3G47840, AT3G48020, AT3G48115, AT3G48180, AT3G48390, AT3G48440, AT3G48810, AT3G48840, AT3G48880, AT3G48940, AT3G49060, AT3G49320, AT3G49330, AT3G49440, AT3G49645, AT3G49650, AT3G49820, AT3G49840, AT3G49890, AT3G49950, AT3G50030, AT3G50120, AT3G50123, AT3G50200,
AT3G50210, AT3G50250, AT3G50280, AT3G50337, AT3G50340, AT3G50350, AT3G50400, AT3G50420, AT3G50682, AT3G50685, AT3G51230, AT3G51270, AT3G51510, AT3G51560, AT3G51660, AT3G51700, AT3G51710, AT3G51720, AT3G51930, AT3G52170, AT3G52220, AT3G52230, AT3G52285, AT3G52460, AT3G52470,
AT3G52550, AT3G52740, AT3G52790, AT3G53100, AT3G53220, AT3G53890, AT3G54085, AT3G54250, AT3G54680, AT3G54980, AT3G55060, AT3G55070, AT3G55420, AT3G55735, AT3G56120, AT3G56230, AT3G56350, AT3G56360, AT3G57110, AT3G57157, AT3G57250, AT3G57340, AT3G57500, AT3G57570, AT3G57620,
AT3G57785, AT3G58330, AT3G58670, AT3G58830, AT3G59110, AT3G59300, AT3G59650, AT3G60075, AT3G60110, AT3G60150, AT3G60210, AT3G60238, AT3G60270, AT3G60340, AT3G60450, AT3G60560, AT3G60760, AT3G61320, AT3G61389, AT3G61490, AT3G61550, AT3G61678, AT3G61680, AT3G61750, AT3G61755,
AT3G61800, AT3G61947, AT3G61950, AT3G62097, AT3G62140, AT3G62160, AT3G62180, AT3G62220, AT3G62270, AT3G62336, AT3G62580, AT3G62590, AT3G62630, AT3G62730, AT3G63040, AT3G63090, AT3G63400, AT3G63445, AT3G66652, AT4G00238, AT4G00530, AT4G00560, AT4G00695, AT4G01245, AT4G01290,
AT4G01355, AT4G01575, AT4G01730, AT4G01740, AT4G01870, AT4G01990, AT4G02200, AT4G02340, AT4G02420, AT4G02655, AT4G02660, AT4G02760, AT4G03020, AT4G03380, AT4G03405, AT4G03410, AT4G03600, AT4G03827, AT4G04480, AT4G04750, AT4G05030, AT4G05040, AT4G05091, AT4G05250, AT4G05340,
AT4G05620, AT4G06534, AT4G06599, AT4G07932, AT4G07965, AT4G07990, AT4G08210, AT4G08270, AT4G08730, AT4G08740, AT4G08868, AT4G09810, AT4G09880, AT4G10030, AT4G10080, AT4G10360, AT4G10400, AT4G10430, AT4G10510, AT4G10800, AT4G10815, AT4G10820, AT4G11190, AT4G11290, AT4G11340,
AT4G11393, AT4G11680, AT4G11690, AT4G12130, AT4G12220, AT4G12230, AT4G12290, AT4G12380, AT4G12545, AT4G12640, AT4G12710, AT4G12740, AT4G12870, AT4G13100, AT4G13220, AT4G13450, AT4G13500, AT4G13790, AT4G13820, AT4G14190, AT4G14200, AT4G14272, AT4G14342, AT4G14345, AT4G14548,
AT4G14746, AT4G14900, AT4G15120, AT4G15240, AT4G15545, AT4G15820, AT4G15930, AT4G15960, AT4G15970, AT4G16162, AT4G16380, AT4G16444, AT4G16450, AT4G16530, AT4G16550, AT4G16855, AT4G17280, AT4G17410, AT4G17718, AT4G17740, AT4G17920, AT4G17930, AT4G18335, AT4G18690, AT4G18725,
AT4G18815, AT4G18940, AT4G19270, AT4G19420, AT4G19480, AT4G19645, AT4G19829, AT4G19925, AT4G19980, AT4G20040, AT4G20160, AT4G20350, AT4G20390, AT4G21213, AT4G21630, AT4G21640, AT4G21770, AT4G21780, AT4G21926, AT4G22050, AT4G22110, AT4G22305, AT4G22310, AT4G22470, AT4G22485,
AT4G22490, AT4G22753, AT4G23205, AT4G23390, AT4G23530, AT4G23740, AT4G23760, AT4G23885, AT4G23970, AT4G24070, AT4G24110, AT4G24130, AT4G24610, AT4G24810, AT4G24840, AT4G24910, AT4G24975, AT4G25030, AT4G25225, AT4G25315, AT4G25320, AT4G25580, AT4G25690, AT4G25692, AT4G25707,
AT4G25930, AT4G26040, AT4G26130, AT4G26220, AT4G26385, AT4G26390, AT4G26400, AT4G26483, AT4G26485, AT4G26790, AT4G26880, AT4G26940, AT4G26980, AT4G27020, AT4G27130, AT4G27190, AT4G27570, AT4G27620, AT4G27640, AT4G27870, AT4G27875, AT4G28030, AT4G28150, AT4G28230, AT4G28290,
AT4G28300, AT4G28340, AT4G28350, AT4G28405, AT4G28450, AT4G28460, AT4G29030, AT4G29240, AT4G29260, AT4G29970, AT4G29980, AT4G30470, AT4G30750, AT4G30872, AT4G31200, AT4G31210, AT4G31320, AT4G31360, AT4G31740, AT4G31860, AT4G32140, AT4G32272, AT4G32470, AT4G32870, AT4G32970,
AT4G33080, AT4G33160, AT4G33565, AT4G33820, AT4G33865, AT4G33960, AT4G34215, AT4G34550, AT4G34800, AT4G34920, AT4G34960, AT4G35030, AT4G35080, AT4G35170, AT4G35220, AT4G35880, AT4G35905, AT4G35980, AT4G36032, AT4G36105, AT4G36440, AT4G36470, AT4G36648, AT4G36770, AT4G36808,
AT4G36820, AT4G36945, AT4G37290, AT4G37295, AT4G37409, AT4G37880, AT4G38030, AT4G38040, AT4G38050, AT4G38080, AT4G38690, AT4G38710, AT4G38730, AT4G38950, AT4G38980, AT4G39040, AT4G39130, AT4G39320, AT4G39470, AT4G39530, AT4G39756, AT4G39952, AT4G39970, AT4G40011, AT4G40045,
AT4G40085, AT59, AT5G01020, AT5G01870, AT5G01910, AT5G01940, AT5G02160, AT5G02220, AT5G02280, AT5G02540, AT5G02580, AT5G02850, AT5G02870, AT5G03010, AT5G03430, AT5G03480, AT5G03545, AT5G03640, AT5G03660, AT5G03668, AT5G03810, AT5G05100, AT5G05130, AT5G05240, AT5G05530,
AT5G05640, AT5G05650, AT5G05670, AT5G05945, AT5G05985, AT5G06010, AT5G06190, AT5G06450, AT5G06570, AT5G06970, AT5G06980, AT5G07150, AT5G07475, AT5G07570, AT5G07600, AT5G07940, AT5G08060, AT5G08075, AT5G08250, AT5G08270, AT5G08300, AT5G08480, AT5G08500, AT5G08720, AT5G09240,
AT5G09445, AT5G09480, AT5G09620, AT5G09655, AT5G09820, AT5G09840, AT5G09880, AT5G10060, AT5G10160, AT5G10410, AT5G10525, AT5G10740, AT5G10750, AT5G11020, AT5G11225, AT5G11330, AT5G11410, AT5G11650, AT5G11880, AT5G12300, AT5G12410, AT5G12420, AT5G12910, AT5G12970, AT5G13181,
AT5G13260, AT5G13520, AT5G13720, AT5G13890, AT5G13900, AT5G13970, AT5G14011, AT5G14035, AT5G14090, AT5G14120, AT5G14150, AT5G14160, AT5G14230, AT5G14360, AT5G14410, AT5G14470, AT5G14520, AT5G14530, AT5G14690, AT5G14720, AT5G14970, AT5G14980, AT5G14990, AT5G15180, AT5G15200,
AT5G15300, AT5G15340, AT5G15581, AT5G15640, AT5G15790, AT5G15870, AT5G15880, AT5G16040, AT5G16250, AT5G16330, AT5G16340, AT5G16720, AT5G16730, AT5G16740, AT5G16920, AT5G17010, AT5G17090, AT5G17160, AT5G17210, AT5G17410, AT5G17510, AT5G17650, AT5G17795, AT5G17820, AT5G18407,
AT5G18650, AT5G18760, AT5G18770, AT5G18910, AT5G18920, AT5G19060, AT5G19230, AT5G19370, AT5G19390, AT5G19440, AT5G19485, AT5G19510, AT5G19590, AT5G19729, AT5G19730, AT5G19950, AT5G20170, AT5G20181, AT5G20500, AT5G20820, AT5G20890, AT5G21378, AT5G21910, AT5G22020, AT5G22170,
AT5G22200, AT5G22270, AT5G22700, AT5G22970, AT5G23170, AT5G23240, AT5G23550, AT5G23750, AT5G23760, AT5G23890, AT5G24190, AT5G24350, AT5G24460, AT5G24640, AT5G24650, AT5G24760, AT5G24810, AT5G25080, AT5G25230, AT5G25300, AT5G25360, AT5G25640, AT5G25750, AT5G25820, AT5G25840,
AT5G26220, AT5G26262, AT5G26300, AT5G26360, AT5G26600, AT5G26620, AT5G26673, AT5G26700, AT5G26730, AT5G26731, AT5G26749, AT5G26960, AT5G27120, AT5G27430, AT5G27470, AT5G27889, AT5G27890, AT5G27920, AT5G27930, AT5G27967, AT5G28500, AT5G28642, AT5G28690, AT5G28780, AT5G28781,
AT5G29054, AT5G33421, AT5G34780, AT5G34828, AT5G35100, AT5G35380, AT5G35450, AT5G35480, AT5G35631, AT5G35640, AT5G35890, AT5G36190, AT5G36920, AT5G36930, AT5G37000, AT5G37040, AT5G37350, AT5G37474, AT5G37550, AT5G37620, AT5G37910, AT5G38314, AT5G38680, AT5G38720, AT5G38790,
AT5G38810, AT5G38820, AT5G39010, AT5G39020, AT5G39230, AT5G39410, AT5G39493, AT5G39770, AT5G40000, AT5G40140, AT5G40270, AT5G40340, AT5G40500, AT5G40570, AT5G40700, AT5G40710, AT5G41110, AT5G41270, AT5G41670, AT5G41675, AT5G41680, AT5G41940, AT5G42050, AT5G42060, AT5G42120,
AT5G42232, AT5G42310, AT5G42510, AT5G42655, AT5G42690, AT5G42740, AT5G42830, AT5G43180, AT5G43190, AT5G43211, AT5G43403, AT5G43530, AT5G43570, AT5G43690, AT5G43930, AT5G44170, AT5G44350, AT5G44360, AT5G44540, AT5G44568, AT5G44569, AT5G44570, AT5G44720, AT5G44730, AT5G45360,
AT5G45410, AT5G45470, AT5G45475, AT5G45700, AT5G45720, AT5G45730, AT5G45760, AT5G45910, AT5G45920, AT5G46080, AT5G46115, AT5G46160, AT5G46660, AT5G46810, AT5G46900, AT5G47000, AT5G47030, AT5G47130, AT5G47210, AT5G47250, AT5G47260, AT5G47400, AT5G47530, AT5G47690, AT5G47700,
AT5G47710, AT5G48335, AT5G48530, AT5G48710, AT5G48800, AT5G48835, AT5G49060, AT5G49120, AT5G49180, AT5G49260, AT5G49350, AT5G49525, AT5G49860, AT5G50010, AT5G50011, AT5G50012, AT5G50360, AT5G50370, AT5G50420, AT5G50990, AT5G51380, AT5G51390, AT5G51530, AT5G51580, AT5G51670,
AT5G51680, AT5G51770, AT5G51830, AT5G51890, AT5G51910, AT5G51920, AT5G51980, AT5G52090, AT5G52330, AT5G52550, AT5G52552, AT5G52770, AT5G53030, AT5G53100, AT5G53150, AT5G53320, AT5G53330, AT5G53451, AT5G53588, AT5G53590, AT5G53710, AT5G53720, AT5G53730, AT5G53990, AT5G54067,
AT5G54095, AT5G54240, AT5G54300, AT5G54531, AT5G54585, AT5G55220, AT5G55320, AT5G55340, AT5G55505, AT5G55508, AT5G55620, AT5G55750, AT5G55860, AT5G55980, AT5G56070, AT5G56075, AT5G56260, AT5G56370, AT5G56410, AT5G56570, AT5G56610, AT5G56770, AT5G57080, AT5G57290, AT5G57410,
AT5G57670, AT5G57840, AT5G57860, AT5G58000, AT5G58100, AT5G58150, AT5G58160, AT5G58300, AT5G58370, AT5G58375, AT5G58530, AT5G58540, AT5G58620, AT5G58784, AT5G58787, AT5G58790, AT5G58920, AT5G59050, AT5G59055, AT5G59105, AT5G59460, AT5G59470, AT5G59770, AT5G59860, AT5G60060,
AT5G60285, AT5G60290, AT5G60330, AT5G60580, AT5G60590, AT5G60710, AT5G60750, AT5G61300, AT5G61510, AT5G61520, AT5G61530, AT5G61835, AT5G61865, AT5G62200, AT5G62210, AT5G62260, AT5G62290, AT5G62350, AT5G62580, AT5G62780, AT5G63040, AT5G63180, AT5G63410, AT5G63480, AT5G64010,
AT5G64090, AT5G64270, AT5G64401, AT5G64505, AT5G64816, AT5G65340, AT5G65400, AT5G65533, AT5G65535, AT5G65540, AT5G65660, AT5G66070, AT5G66120, AT5G66211, AT5G66220, AT5G66230, AT5G66240, AT5G66250, AT5G66370, AT5G66500, AT5G66890, AT5G66950, AT5G67090, ATA1, ATB' BETA,
ATCAD4, ATCSLB05, ATE2, ATG12A, ATG8E, ATG8F, ATG8G, ATGA2OX1, ATIM, ATKDSA2, ATL5, ATL8, ATMAP65-6, ATMS1, AtMT4a, ATN1, ATPMEPCRD, ATPXG2, ATRAD17, ATRZ-1A, ATU2AF65A, ATX2, AUG5, AVP1, AXS2,
AZG1, B ALPHA, BARD1, BAT5, BBX19, BCA4, BCAT-1, BCAT4, BCDH BETA1, BCE2, BEL10, BGAL8, BGLU17, BGLU18, BGLU36, BGLU45, BGLU46, BGLU7, BGLU8, BIA1, BIL4, BIN4, BIO1, BIR6, BON1,
BOU, BPC1, BPC6, BPM2, BPM4, BRG3, BTF3, BUB3.1, BZIP17, bZIP2, BZIP27, bZIP3, bZIP43, bZIP48, bZIP6, C4H, CAB1, CAB2, CAC3, CAD5, CAD9, CAM5, CAM9, CASP4, CASP5,
CAT2, CB5-B, CB5-C, CBL, CBL3, CBR, CCD1, CcdA, CCH, CCoAOMT1, CCR1, CDC20.2, cdc2cAt, CDEF1, CDF1, CDKC2, CDKD1;1, CDPK19, CEL5, CEP3, CER1, CER2, CER4, CES101, CESA2,
CHIL, CHR11, CHR38, CHX21, CHX25, chx28, CHX3, cICDH, CINV1, CIPK18, CIPK8, CK1, CKL2, CKS, CKS1, CKS2, CLE9, CLPB4, CLPC1, CLPP4, CLT1, CM1, CML11, CNGC10, CNGC16,
CNGC18, CNGC19, COB, COBL1, COL2, COPT5, COQ3, COR15B, CP12-2, CP12-3, CP29, cpHsc70-2, CPI1, CPK14, CPK18, CPK28, CPK33, CPN20, CPN60A, cPT5, cPT9, CRK1, CRK12, CRK32, CRL2,
CRLK1, CRLK2, CRR21, CRR28, CSA1, CSDP1, CSLA03, CSLB01, CSLE1, CSY1, CSY5, CUE1, CUL3, CWINV5, CXE12, CYCA3;4, CYCD3;1, CYCD4;1, CYCD4;2, CYCD7;1, CYCJ18, CYCP1;1, CYCP3;2, CYP704B1, CYP705A1,
CYP705A6, CYP716A1, CYP71A28, CYP721A1, CYP76C2, CYP77A6, CYP77A9, CYP77B1, CYP81D5, CYP81D6, CYP81D7, CYP83A1, CYP86A2, CYP86A4, CYP86A7, CYP86A8, CYP96A4, CYP96A9, CYP98A3, CYSC1, DCP5-L, ddf2, DDL, DER2.1, DET1,
DFB, DFL2, DFR, DGAT3, DGK6, DHAR3, DHNAT1, DHS1, DIR1, DIR5, DJ1F, DMS11, DOF2.4, DOT1, DPA4, DRH1, DRL1, DRP4A, DUF4, EBS, ECP63, ECT1, ECT6, EDA4, EDA9,
EIF3E, EIF4A-2, EIF4E, EIF4G, ELF4-L4, EMB1080, EMB1135, EMB1144, EMB1586, EMB175, EMB2024, emb2191, EMB2271, emb2742, EMB2745, EMB2765, EMB2773, EMB2775, EMB3006, EMB3119, EMB3131, ENODL14, ENODL4, ENODL5, ERD2B,
ERD9, ERF1-3, ERF104, ERF12, ERF71, ERS2, ESP, ETFQO, EXL4, EXL7, EXLA3, EXO70A2, EXO70B1, EXO70D3, EXO70F1, EXO70G2, EXO70H2, EXO70H8, EXP3, EXPA10, EXPA16, EXPA20, EXT10, F3H, FAD3,
FADA, FAF2, FaTA, FATB, FBA4, FBA8, FC2, FD3, FER, FER3, Fes1C, FIP2, FIS1B, FKBP13, FKD1, FLA1, FLA11, FLN2, FLS3, FMO, FOLK, FRA1, FRA8, FRO8, FRS1,
FRS8, FRS9, FTSH12, ftsh7, FTSZ1-1, FTSZ2-2, FUT12, FUT3, FUT8, G18F, G2484-1, G6PD3, G6PD4, G6PD6, GA20OX3, GA2OX4, GASA1, GATA17, GATL10, GAUT11, GAUT14, GAUT3, GAUT7, GC1, GCD1,
GCP1, GDH1, GDPD5, GEA6, GEM, GER1, GGPS1, GGT3, GH3.4, GH9B11, GH9B5, GH9B8, GILP, GIS2, GL2, GL22, GLB1, GLC, GLDP2, GLN1.3, GLN1;4, GLP5, GLP8, GolS10, GPAT4,
GPAT6, GPAT7, GPAT8, GPX2, GPX7, GRF12, GRF3, GRP18, GRP20, GRP23, GRX480, GSA1, GSA2, GSH2, GSL8, GSR2, GSTF12, GSTF9, GSTU20, GSTU8, GTB1, GulLO1, GulLO3, GulLO5, GUN1,
GUS3, GUT2, GXM2, GXMT1, HA3, HA4, HAK5, HAT2, HB-3, HBP5, HCD1, HCF152, HCT, HDA9, HERK2, HISN6B, HMA1, HMGB5, HMT3, HOS10, HP6, HPA1, HPR, HSI2, HSK,
HSL2, HSP93-III, HTH, HYD1, IAA15, IAA28, IAGLU, IBH1, IBS1, ICME-LIKE1, ICU2, IDL1, IGMT5, IIL1, ILL6, IMPA-5, IMPA-6, IMPA-7, IMPL2, IMS1, IOS1, IPK1, IPP2, IPT2, IQD25,
IQD3, IRX12, IRX15-L, IRX3, IRX6, J20, J8, JAZ10, JAZ5, JMJ18, JP630, KAB1, KAS III, KAT5, KCO5, KCS10, KCS13, KCS16, KCS19, KCS6, KEA1, KEG, KNAT3, KNAT7, KPL,
KUP11, KUP5, LAC12, LAC13, LAC16, LAC5, LACS9, LAP3, LARP1b, LAX3, LBD13, LBD20, LBD38, LBO1, LCB1, LCL1, LCR12, LCR4, LCR58, LDL2, LEA7, LGT8, LHCB6, LHT2, LIN2,
LIP1, LOG5, LON1, LOS4, LOX6, LP1, LPD1, LPLAT1, LPR1, LpxK, LRB1, LSH1, LSH7, LSH9, LSM2, LSMT-L, LTP2, LTP6, LUL3, LUP5, LUT1, LWD2, LYK5, LYM3, LysoPL2,
MAC3B, MAM1, MAMI, MAP1B, MAP2B, MAPKKK18, MAPKKK6, MAPR3, MAT3, MBD12, MBD7, MBD9, MBF1A, MBP1, MBP2, MEE20, MEE3, MEE32, MEE47, MEE50, MEE53, MEE60, MEF21, MEF22, MES13,
MFDX2, MFP2, MGT4, MIOX1, MIPS3, MIR159a, MIR165a, MIR166f, MIR167d, MIR168b, MIR169m, MIR171c, MIR2111a, MIR396b, MIR408, MIR413, MIR828, MIR831, MIR835, MIR838, MIR839, MIR843, MIR866, MIR869, MIRO3,
MKP2, MLO11, MLP168, MLS, MMZ2, MOT1, MPK1, MPK11, MPK19, MPK7, MS2, MSD1, mSFC1, MSL5, MT1C, MTHFR1, MTHFR2, MTM1, MTO1, MTPB1, MUB4, MUB6, MUR1, MYB23, MYB25,
MYB3, MYB32, MYB33, MYB4, MYB41, MYB43, MYB56, MYB6, MYB64, MYB67, MYB7, MYB70, MYB80, MYB84, MYB89, MYC2, NAC001, NAC006, NAC010, NAC014, NAC015, NAC024, NAC057, NAC058, NAC088,
NAC096, NAC2, NAGK, NAP57, NAS4, NBS1, NCED4, NCED5, NCRK, NdhU, NEK5, NF-YA6, NF-YC1, NF-YC4, NF-YC7, NF-YC9, NFXL1, NHL2, NIP7;1, NIT1, NIT4, NodGS, NOI, NP3, NPGR2,
NPSN13, NRP2, NRPB11, NRPD2A, NRT2.3, NRT2.6, NS1, NSP4, NTMC2T5.2, NUDT11, NUDT20, NUDT6, NUDT7, OASB, OBE1, OBF5, OBP1, OFP15, OFP16, OFP17, OFP18, OFP2, OFP4, OFP5, OGG1,
OMR1, OPR2, ORA47, ORC1B, ORP1C, P1R1, PAG1, PAL1, PAL2, PAL4, PAO4, PAP1, PAP2, PAP29, PAP5, PAS1, PBG1, PBL1, PBP1, PBRP, PCL1, PCME, PD1, pde194, PDF1A,
PDF2, PDIL1-4, PDIL5-1, PDK1, PDLP1, PDLP4, PEL3, PEPR1, PER64, PERK11, PERK3, PES1, PEX1, PEX3-1, PFD5, PFT1, PGDH, PGK, PGL5, PGM, PGSIP3, PH1, PHO2, PHOS32, PHT1;4,
PHT2;1, PHT4;2, PID, PIL6, PIP1;5, PIP2;5, PK1, PKp3, PLDBETA2, PME3, PME44, PMEPCRF, PMI1, PMP22, PnsB4, PnsB5, Pnsl5, POLA2, POP4, PP2-A4, PP2-B14, PP2-B5, PP2A-3, PPa5, PPa6,
PPD1, PPI2, PPOX, PR1, PRA1.A2, PRA1.B2, PRA1.B4, PRA1.G2, PRK, PRK1, PRK5, PRN, PROPEP2, PROPEP3, PRORP1, PRP2, PRP39-2, PRP4, PRP40C, PSAD-1, PSAG, PSAO, PSAT, PSBP-1, PSD3,
PSF2, PSK2, PSRP3/1, PTAC18, PTB2, PTR5, PTR6, PUB17, PUP3, PUP6, PUP8, PUX5, PYL1, PYR6, QQT1, QQT2, QRT3, QUL2, RA-5, RAB7B, RAB8C, RABA3, RABA4D, RABA5a, RABA6a,
RABB1C, RAD52-2, RALFL24, RAN4, RANGAP1, RAP2.4, RAP2.6, RARE1, RAV2, RbcX2, RBP47A, RCE1, RCI2B, RD19, RDUF1, RDUF2, RECQSIM, REME1, REV3, RFC3, RFNR2, RGL1, RGLG3, RGS1, RGTA1,
RHC1A, RHD2, RHL1, RHL41, RHM1, RHS8, RIBA2, RID3, RIN2, RIN4, RKL1, RL6, RLP15, RLP16, RLP27, RLP3, RLP55, RNEE/G, RNR2A, ROP1, ROP2, RPA, RPN10, RPN12b, RPN5B,
rps15ab, RPS2, RPS5, RPS5B, RPT2, RPT2b, RPT3, RRA3, RRC1, RRP41, RS40, RSZ22a, RTFL14, RTFL15, RTFL19, RTV1, RUL1, RUS3, RUS6, RWA4, RWP1, RXF26, S6K2, SAC3C, SAC52,
SAL1, SAM-2, SAM1, SAPX, SAR1, SBP2, SBT1.3, SBTI1.1, SCAR4, SCL30, SCO2, scpl10, SCPL13, scpl25, SCPL27, scpl28, scpl29, scpl47, SCRL5, SCRL9, SDG4, SDH6, SDR2, SEC15B, SEC61 BETA,
SEN1, SEP2, SERAT1;1, SERAT2;1, SESA1, SESA2, SETH5, SFGH, SGB1, SGR9, SHM1, SHM4, SHN1, SHS1, SIEL, SK2, SK20, SK4, SK41, SK42, SKIP3, sks11, sks18, sks5, SKS6,
sks8, SLAH1, SLG1, SMO2-1, SMT1, SMT2, SNL4, SNOR108, SnRK1.3, SNRK2.7, SNX2b, SOS5, SOT16, SOT17, SPL11, SPL4, SPL7, SPS1F, SPX1, SQP1, SRD2, SRF8, SRG1, SRO5, SRS6,
SS2, SSL3, SSR16, ST4B, STO, STP12, STR18, STY8, SUB1, SURF1, SUS2, SUS5, SUT4, SUVR1, SUVR2, SUVR4, SVB, SVL1, SWEET10, SYP122, SYP132, SYP61, TADA, TAFII21, TBL3,
TBL30, TBL31, TBL33, TBL7, TBP2, TCTP, TDP1, TEL1, TET5, THO5, TIC110, Tic32-IVa, TIFY8, TIL1, TIM, TIM9, TIN1, TIR, TLP-3, TLP1, TO2, TOC120, TOC75-IV, TOM20-4, TOM40,
TOP1ALPHA, TOPP1, TPD1, TPR14, TPR2, TPR5, TPR8, TPS12, TPS14, TPX1, TPX2, TRA2, TRFL1, TRM14, TRM3, TRM31, TRP1, TSB1, TSB2, TSBtype2, TSK, TT4, TT5, TTG2, TUA3,
TY1, U6acat, UAP56a, UBA 2, UBP9, UBQ9, UCC1, UCC3, UGP3, UGT71C3, UGT72B3, UGT73B4, UGT74B1, UGT74D1, UGT78D1, UGT84B2, UGT85A7, UGT87A2, UGT88A1, UGT89B1, ULI3, ULT2, UMAMIT33, UMAMIT36, UMAMIT37,
UMAMIT8, UND, UNE7, URE, URO, USP, UVH6, UVR3, UVR8, UXS3, UXS6, VAMP714, VAMP721, VAMP725, VAMP726, VAP27-2, VEP1, VPS45, VPS60.1, VSP1, VSP2, VSR2, WAG1, WAK4, WAKL6,
WEB1, WIN2, WIT1, WIT2, WLIM1, WNK10, WNK2, WNK4, WPP1, WRKY15, WRKY20, WRKY24, WRKY56, WRKY60, WRKY62, XBAT34, XRCC2, XTH25, XTH32, XTR6, XW6, XXT5, YLS2, YLS5, YUC11,
ZAT6, ZEU1, ZF2, ZF3, ZFN1, ZFP1, ZFP8, ZIP11, ZML2
